GO term: dCTP diphosphatase activity
Species: Mus musculus
Database: Gene Ontology annotations
Description: Catalysis of the reaction: dCTP + H2O = dCMP + H+ + diphosphate.
Identifier: GO:0047840
Synonyms: dCTP pyrophosphatase activity
Parent terms: is a nucleoside triphosphate diphosphatase activity
Aspect: molecular function
Evidence codes: EXP inferred from experiment; IBA biological aspect of ancestor; IEA electronic annotation; ISO sequence orthology

Genes annotated directly (1):
- Dctpp1 (dCTP pyrophosphatase 1): enables, EXP PMID:17320107; EXP PMID:19220460; IEA; IBA; 1 more
